# [hydroxymethylglutaryl-CoA reductase (NADPH)] kinase activity

Organism: Gallus gallus
Source: Gene Ontology annotations
Aspect: molecular function
Evidence codes: IEA electronic annotation

Catalysis of the reaction: [3-hydroxy-3-methylglutaryl-CoA reductase (NADPH)] + ATP = [3-hydroxy-3-methylglutaryl-CoA reductase (NADPH)] phosphate + ADP.

Genes annotated directly (2):
- PRKAA2 (protein kinase AMP-activated catalytic subunit alpha 2): enables, IEA
- PRKAA1 (protein kinase AMP-activated catalytic subunit alpha 1): enables, IEA

Identifier: GO:0047322
Parent terms: is a protein serine/threonine kinase activity
